Gene list: SKNAS
Species: Homo sapiens
Database: Harmonizome dataset CCLE Cell Line Gene CNV Profiles
Set type: cell line
Association: gene-cell line associations by copy number variation of gene across cell lines
Measurement: copy number variation by microarray

High copy number (825):
RBFOX3, HIF1AN, TACR3, BDH2, SLC9B2, SLC9B1, CENPE, ADAD1, IL2, ANKRD50, ARHGEF38-IT1, PPA2, AIMP1, GIMD1, C4orf33, TBCK, MIR4730, ENDOV, HSPA4L, PLK4, SLC25A31, SGSH, PRDM5, SLC26A11, BAIAP2,
FGF2, BLTP1, IL21, BBS12, CETN4P, TNIP3, CHMP6, BAIAP2-DT, MYOZ2, CXXC4, NPTX1, TET2, DKK2, NUDT6, ARSJ, MAFG, PYCR1, SIRT7, MAFG-AS1, PCYT2, NPB, MYADML2, NOTUM, ASPSCR1, STRA13,
INTS12, GSTCD, ARHGEF38, INTU, NPNT, RFNG, CEP131, NDUFAF8, TEPSIN, MIR608, MRPL43, PDZD7, SEMA4G, LZTS2, TWNK, KAZALD1, SFXN3, TLX1NB, TLX1, MIR657, MIR3065, MIR338, MIR1250, TRPC3, BBS7,
CCNA2, EXOSC9, SMIM43, ANXA5, PP12613, LOC100294362, SLF2, RNF213, PAPSS1, MAP9, NPY2R, TRAM1L1, EIF4A3, GAA, NDNF, SYNPO2, MAD2L1, ASIC5, TDO2, GUCY1B1, SNHG8, SNORA24, LINC01061, ARLN, USP53,
FABP2, FASN, MIR4276, HPGD, HMGB2, HAND2-AS1, SAP30, HAND2, SCRG1, LOC100507351, MGAT5B, MIR1973, CEP44, FBXO8, P4HB, GCGR, MCRIP1, PPP1R27, ARHGDIA, ALYREF, GALNT7, PUS1, ANAPC11, RAC3, DCXR,
LRRC45, MIR1243, FAT4, MIR2054, UBALD2, METTL14, LRCOL1, LARP7, MIR302C, MIR302B, MIR302D, NEUROG2, MIR302A, ZGRF1, MIR367, P2RX2, DDX51, NOC4L, QRICH2, PRSS12, ADAM29, SLC25A10, ARL16, MRPL12, CARD14,
HGS, GPS1, DUS1L, CEP170P1, PGAM5, PXMP2, SGMS2, SEC24B-AS1, POLE, LOC645513, CASP6, PLA2G12A, CFI, MCUB, GAR1, LRIT3, RRH, TLR3, TMEM105, LINC00482, SLC38A10, WDR45B, PAX2, PGRMC2, LARP1B,
MIR4739, LINC01091, ANKLE2, MIR4740, MIR3186, PITX2, ENPEP, SPRY1, SCARNA16, SNHG20, ELOVL6, EGF, FGB, FGA, FGG, LRAT, RBM46, PIWIL1, SRSF2, MIR636, METTL23, DCHS2, MIR4316, ABHD18, KLHL13,
UTS2R, MAB21L2, TEX19, SEC24D, FLJ45079, CD7, SECTM1, OXLD1, PDE6G, CCDC137, TSPAN10, PCDH10, LINC00290, MFSD11, GLRA3, SPHK1, RNF157-AS1, POU4F2, FOXJ1, HADH, CYP2U1, LEF1-AS1, CCDC110, PDLIM3, UFSP2,
LRP2BP, CFAP96, ANKRD37, LOC100130238, SNORA49, ULK1, EP400P1, EP400, GALNT9, PRPSAP1, ALPK1, AP1AR, TIFA, NDST4, MIR577, UGT8, RNF157, ENPP7, ANXA2P1, MND1, SEC24B, ZACN, EXOC7, NARF, CYBC1,
FAT1, HEXD, FOXK2, MFSD8, DUX4L7, PABPC4L, ZNF750, FN3KRP, FN3K, RAB40B, MGC16275, RPL38, ST6GALNAC1, FZD10, FZD10-AS1, LOC100190940, AANAT, PDE5A, SFRP2, RNF175, TLR2, FHDC1, GUCY1A1, SLED1, CHFR,
TBCD, ACSL1, STOX2, GOLGA3, LOC731424, MIR3945, TRIM2, LEF1, LSM6, LINC01095, SLC10A7, ZNF827, TMEM131L, ACTG1, PLRG1, JMJD6, BRAP, MMAA, C4orf51, SNORD1B, ST6GALNAC2, SNORD1A, QTGAL, NPLOC4, LOC400620,
FAM241A, UBE2O, PCDH18, DNAI2, TTYH2, TRIM47, TRIM65, MRPL38, RPL34, ETNPPL, OSTC, LOC728175, UNC13D, FBF1, WBP2, COL25A1, TTC29, MIR548T, CAMK2D, SPATA4, SPCS3, SOCS3, CBX8, CBX2, PRSS48,
GATB, FHIP1A, GPRC5C, CBX4, KIF19, BTBD17, GPR142, GALR2, LINC01257, CTSO, CDR2L, HID1, ATP5PD, MRPL58, OTOP3, OTOP2, KCTD2, CD300E, CD300C, ARFIP1, METRNL, TIGD4, TMEM154, MIR3140, LINC01093,
MXRA7, HELT, FDXR, ANK2, RHBDF2, TBC1D9, CYGB, PRCD, SNHG16, SNORD1C, FSCN2, FAAP100, CASP3, SYNGR2, TK1, AFMID, CENPU, IL40, USH1G, RAN, TMEM235, BIRC5, TMC6, TMC8, STX2,
ABCE1, ANAPC10, SEC14L1, NDST3, OGFOD3, NAT9, MGC45800, CDK3, GRIN2C, SLC38A12, TNRC6C, SRP68, RIMBP2, ZNF10, EDNRA, RPL34-DT, OTUD4, SORBS2, JADE1, FBRSL1, SMAD1, AGA, TRAPPC11, RWDD4, CLDN22,
CLDN24, NEIL3, LOC389247, ING2, CDKN2AIP, TMEM184C, ASB5, CD300A, CD300LB, JPT1, WDR17, NT5C, ARMC7, RNU6-34P, RNU6-33P, SLC16A5, LINC00469, PGS1, CFAP97, RPL6, SLC25A4, CANT1, LGALS3BP, ENGASE, NUP85,
SUMO2, MORN3, ORAI1, SNORD73A, SH3D19, WWC2-AS2, CIBAR1P2, CD300LD, CD300LD-AS1, MIR4453, MIR4453HG, OAS3, OAS2, OAS1, RPH3A, FLJ38576, ZNF268, UCP1, MIR3615, CD300LF, NHERF1, RAB37, DCLK2, ZNF605, QRFPR,
ELMOD2, CCDC40, FADS6, CCDC57, IRF2, C1QTNF1, C1QTNF1-AS1, LOC100506122, ALDH2, IL15, ADGRD1, MAPKAPK5-AS1, ADAM1A, ERP29, TMEM116, MAP4K4, MIR1305, EVPL, CLGN, SCOC, SCOC-AS1, TENM3, SPOCK3, MIR4738, UNK,
H3-3B, TEN1-CDK3, TEN1, MTNR1A, TLL1, SNX25, SLC7A11, LINC00499, ENPP6, ACOX1, MIR4799, ZNF140, F11, LINC01089, SETD1B, HPD, RHOF, VEGFC, NOAZFP, RNF150, FRG1, NOCT, AADAT, DUX4L4, NEK1,
GALK1, DNAH17, LOC100287042, MIF4GD, MRPS7, GGA3, TMEM120B, RPS3A, KLKB1, CYP4V2, DCTD, RNF34, LHX5, TBX5, TBX5-AS1, PLBD2, SDSL, SDS, CSNK1D, SLC16A3, ZNF26, MGST2, SETD7, RAB33B, HSP90AA6P,
TIMP2, CEP295NL, F11-AS1, NAA25, GASK1B, LINC00616, PALLD, LOC339975, LINC00963, SFSWAP, FBXW7, HSP90AA4P, FAM218A, TRIM61, TMEM192, TRIM60, AFG2A, PRMT9, CLCN3, HPF1, MGARP, NDUFC1, FNIP2, PSMD9, BCL7A,
CFAP251, TRAFD1, SMIM31, MIR578, GK3, MSMO1, ITGB4, ERLN, SAP30BP, CFAP73, SLC8B1, DDX54, DRC10, RITA1, TPCN1, ANAPC5, WWC2, SLC25A19, MIR3678, CAMKK2, MFAP3L, KDM2B, LOC100506085, RECQL5, SMIM5,
SPMIP2, RBM19, LINC02913, MIR3688-1, MIR3688-2, TBX3, DTX1, TBC1D16, RAPGEF2, PPP1R2, HECTD4, USP38, ELF2, NAA15, LOC340017, SH3RF1, CBR4, TMEM144, USP36, MAPKAPK5, ACAD10, C4orf46, ETFDH, HHIP-AS1, HHIP,
ARHGAP10, MMP17, P2RX4, APELA, PPID, ANXA10, DDX60L, GRB2, MLXIP, RASAL1, SLC7A11-AS1, GUSBP5, TRIML2, ZFP42, TRIML1, CASKIN2, TSEN54, TMEM94, TMEM233, TKTL2, NPY5R, NPY1R, TMA16, SMARCA5, CCDC92,
GPM6A, ZNF84, SCLT1, P2RX7, ANP32CP, FRG2, DDX60, FREM3, B3GNT4, DIABLO, VPS33A, IL31, LRRC43, MYO15B, LLGL2, HSPB8, PRKAB1, LINC00934, CDK2AP1, SBNO1, KLHL2, ATP6V0A2, GRIA2, PTPN11, DNAH10,
HCAR3, DENR, HCAR1, HCAR2, VSIG10, PEBP1, MIR4472-2, NOS1, RSRC2, RXFP1, KNTC1, NAF1, HNF1A, HNF1A-AS1, OASL, C12orf43, KSR2, RFC5, WSB2, PVALEF, CPE, AACS, SUDS3, CYTH1, INPP4B,
GLRB, MIR3612, MIR1178, LOC100507091, MTRFR, MPHOSPH9, SLC15A4, GLT1D1, DDX55, VPS37B, ABCB9, ARL6IP4, MIR4304, OGFOD2, HIP1R, CCDC62, MIR620, MAP1LC3B2, CIT, LINC00173, ACADS, BICDL1, MIR4498, RAB35, ZNF664,
RILPL2, KMT5A, GYPE, SEPTIN9, CLIP1-AS1, PITPNM2, SRRM4, TMEM132B, FBXO21, TESC, CDYL2, SNRNP35, RILPL1, MIR3908, TMED2, SPRING1, RNFT2, HRK, MED13L, GYPB, MAML3, ZCCHC8, UNC119B, MIR4700, MLEC,
CABP1, SPPL3, LINC02393, POP5, LOC440117, DHX37, RFLNA, MARCHF1, CLIP1, LINC00943, RPLP0, GCN1, YY1AP1, LINC00944, MIR5188, UBC, BRI3BP, LINC00939, LOC100128554, EIF2B1, PDGFC, PXN-AS1, PXN, ADAMTSL3, SCARB1,
LINC00507, RNF10, COX6A1, TRIAP1, TAOK3, OR2T29, SIRT4, PLA2G1B, LINC01060, MSI1, CCDC60, ZNF664-RFLNA, NRAV, COQ5, GATC, SRSF9, DYNLL1, NBR2, GYPA, PRIMPOL, KANSL1-AS1, NCOR2, H2BW2, GAB1, RND2,
VAT1, PTGES3L, RUNDC1, RPL27, IFI35, BAHCC1, PTGES3L-AARSD1, AARSD1, LINC00671, G6PC1, AOC2, AOC3, AOC4P, PSME3, UBTF, SLC4A1, FSTL5, TMUB2, ATXN7L3, HROB, ASB16-AS1, ASB16, H2BW1, SLC25A39, ITGA2B,
GRN, FAM171A2, GPATCH8, RUNDC3A, G6PC3, NAGS, TMEM101, LSM12, GTF2H3, KANSL1, HDAC5, TMEM132C, TMEM106A, CCDC200, CD300LG, FAM215A, PPY, PYY, MIR2117, LINC01098, FZD2, GJC1, HIGD1B, DBF4B, NBR1

Low copy number (1385):
FAM24B-CUZD1, ZCCHC14, CUZD1, PIAS2, GRM4, CFAP61, MIR4262, IQCJ-SCHIP1, GABRA3, IQCJ, CNTN5, UTY, SEPTIN7, OSGIN1, IMPG1, SRGAP2B, CT45A1, FAM86C1P, FOXN1, SPAG5-AS1, SPAG5, RSKR, PIGS, UNC119, ALDOC,
SLC13A2, PPY2P, PYY2, NOS2, LYRM9, TPBGL, MIR326, SNORD15B, SNORD15A, KLHL35, RPS3, OR2AT4, LGALS9, SNAR-E, AP2S1, LAMTOR1, FOLR3, MIR3165, LOC100129216, FOLR1, PHOX2A, INPPL1, FOLR2, MIR139, MIR4696,
LIPT2, STARD10, MIR4692, ARAP1, ATG16L2, ARRB1, GDPD5, POLD3, KCNE3, TRAF4, SNORD4B, NEK8, TLCD1, SNORD42A, SEBOX, MIR4723, SLC46A1, VTN, VMA12, SARM1, TNFAIP1, TMEM97, IFT20, KRT18P55, NLK,
POLDIP2, KCTD21, SERPINH1, MOGAT2, KCTD14, OMP, SLCO2B1, CLNS1A, AAMDC, THAP12, INTS4, GDPD4, LOC283214, WNT11, UCP2, UCP3, DNAJB13, COA4, P4HA3, MRPL48, RNF121, IL18BP, LOC100133315, CLPB, PDE2A,
RNF169, CT45A2, SPCS2, NEU3, PGM2L1, BLTP2, SDF2, SNORD4A, SNORD42B, RPL23A, PROCA1, SUPT6H, RAB34, MIR4522, WSB1, P2RY6, RELT, FAM168A, MIR4732, ERAL1, MIR451B, MIR451A, MIR144, DGAT2, MAP6,
B3GNT6, ALG8, NDUFC2-KCTD14, NDUFC2, THRSP, AQP11, RSF1, TSKU, MYO7A, PLEKHB1, PPME1, GAB2, LRTOMT, ANAPC15, NUMA1, CHRDL2, CCDC90B, SNORA70E, DDIAS, FAM181B, C2CD3, CT45A3, XRRA1, ZNF438, PCF11,
RAB30-DT, RAB30, DAZL, DPH3, OXNAD1, ARHGEF17, P2RY2, PHF12, DHRS13, FLOT2, EYS, PAAF1, CAPN5, EMSY, FCHSD2, NARS2, DAZ2, PACRG, TBC1D3P5, USP35, PRCP, ANKRD42, UBASH3B, FMN1, MIR3714,
MIR563, PLCL2, RAB6A, FAM222B, OXSM, LINC00692, NGLY1, TP53I13, GIT1, ABHD15, CORO6, MYO18A, PIPOX, CRYBA1, GUCY2EP, LRRC32, MIR4300, TIMP4, PAK1, FGD5-AS1, MRPS25, TOP2B, MIR4442, MIR4270, METTL6,
SH3BP5-AS1, COL6A4P1, CAPN7, ANKRD28, UVRAG, MIR423, MIR3184, NSRP1, SLC6A4, BLMH, GOSR1, NR1D2, LINC00691, SEZ6, ANKRD13B, LRRC3B, EOMES, ACER3, CHD1, VENTXP7, CCDC144BP, EED, HIKESHI, CCDC81, FAM106A,
SGO1-AS1, SGO1, MKRN2OS, TSEN2, MIR548AL, NR2C2, TAMM41, KCNQ5, MIR885, COLQ, MKRN2, HACL1, PP2D1, EAF1, SATB1, CMC1, TBC1D29P, TMIGD1, CPD, THRB-AS1, MIR4792, CCDC89, AZI2, MIR708, MIR5579,
MIR548D2, MIR548AA2, NUFIP2, FZD4, OR7E2P, RBSN, HEY2, HDDC2, LOC643623, C6orf58, BRK1, FANCD2OS, LOC401052, CIDECP1, EMC3, FANCD2, BRPF1, OGG1, CAMK1, TADA3, ARPC4, CPNE9, CIDEC, PRRT3-AS1, RNF146,
CRELD1, KIAA0408, MTCL3, JAGN1, PRRT3, IL17RE, CCDC174, RSPO3, VHL, PICALM, FGD5, PRSS23, NKIRAS1, RPL15, GRM5-AS1, FABP7, SMPDL3A, CLVS2, RNF217-AS1, GRIP2, NEK10, GHRLOS, GHRL, LINC00852, CAV3,
RPL32, SNORA7A, TMEM40, BTD, RAB5A, MIR4791, SH3BP5, LSM3, SH3GL1P2, EFCAB5, CREBZF, TMEM126A, TMEM126B, HINT3, TRMT11, MIR4523, XPC, LOC100506368, DEFB108B, HDAC11, RFTN1, CENPW, GJA1, TRIM77, STX7,
LHFPL4, ECHDC1, RPUSD3, IL17RC, MTMR14, CTSC, FAM194C, UBE2E1, SUSD5, CAMTA1, ARGFXP2, RHOT1, EPM2AIP1, SERINC1, TAAR5, TAAR3P, SNORA33, SNORD101, SNORD100, RPS12, SLC18B1, LINC00326, MIR128-2, TAAR6, TAAR8,
SEC13, RNF217, LINC00606, KAT2B, EFHB, DCLK3, HRH1, SLC6A1-AS1, PDCD6IP, WASHC2C, AGAP4, LOC339862, CRLF3, UBP1, FOLH1B, RAD18, KSR1, TCF21, LINC01312, CHCHD4, VNN2, VNN3P, MIR4465, C22orf46P, MIR3662,
NUP210, SNU13, KCNH8, BCLAF1, MTFR2, SSUH2, SLC4A7, TMEM135, GPD1L, NMBR, ARPC4-TTLL3, TTLL3, ADAT2, PEX3, TEF, TMPPE, FUCA2, FBXL2, TMEM244, CHADL, TOB2, PHF5A, ZC3H7B, MIR3668, HYMAI,
SF3B5, ARHGAP18, NAALAD2, CHORDC1, CSDC2, PMM1, POLR3H, APOBEC3C, HSF2, XRCC6, ACO2, DESI1, TAAR1, TAAR2, TAAR9, CAND2, LINC00312, TATDN2, SYTL2, LRRC37BP1, PRSS45P, LOC100132735, NHSL1-AS1, CCDC28A, CITED2,
FGD5P1, VNN1, LINC01010, ALDH8A1, THUMPD3-AS1, SETD5, SLC2A12, HMGA1P7, TRANK1, ZNF860, DYNC1LI1, CMTM6, RAB38, VTA1, SMLR1, LOC285740, L3MBTL2, LTV1, SLC35D3, LOC645434, CRTAP, IL22RA2, LINC01277, OLIG3, RANGAP1,
APRG1, CCR4, OXTR, TMEM43, LINC00693, SLC6A1, TRIM64, SLC22A13, OXSR1, APOBEC3D, WNT7A, LOC100507462, ABRACL, REPS1, MIR4490, SLC36A4, LOC100130476, TAOK1, TPRXL, SNORD43, SNORD83A, SNORD83B, SNORD139, LINC00620, ATF4,
RPS19BP1, ZCWPW2, SNORA6, SNORA62, RPSA, CSRNP1, MOBP, XIRP1, VSTM5, MED17, WDR48, GORASP1, CCR8, HEPHL1, MYB, THUMPD3, LINC01013, CNOT10, PBOV1, STT3B, TPD52L1, IZUMO1R, CCN2, CMTM8, CTAGE9,
OR2A4, ENPP1, THEMIS, ARG1, ADGRG6, ACVR2B-AS1, USP32P2, SH3GL1P1, LRRC37B, SUZ12, FAM76B, ZC2HC1B, CEP57, TYR, NHEG1, RHBDL3, EIF1B, SLC25A17, STX11, DNAJB7, MIR4766, ST13, XPNPEP3, HSBP1, GOLGA4,
BRD7P3, PLN, LOC100287632, CCK, MIR3692, VGLL2, MYD88, NUS1, ACVR2B, PIWIL4, MIR26A1, PLCD1, VILL, STAC, SSH2, PERP, RFX6, CCDC134, MIR3145, HEBP2, SLC25A38, MTNR1B, AHI1-DT, ECT2L, HECA,
TNFAIP3, CIROZ, MIR33A, LOC400927, TTC21A, SNORA8, SNORA1, SNORA32, SNORA18, MIR1304, SNORA40, TAF1D, SCARNA9, SNORA25, SNORD6, SNORD5, SEPTIN3, CCDC82, JRKL, MIR1260B, PANX1, TBPL1, PDE7B, OSBPL10-AS1, MED23,
KDM4D, CWC15, KDM4E, SRSF8, ANKRD49, MRE11, GPR83, ENPP3, NOL12, GGA1, SH3BP1, CDC42EP1, LGALS2, LGALS1, SMIM45, MLYCD, APOBEC3G, APOBEC3F, SHISA8, SREBF2, TRIM71, LOC153910, RAB32, CBX7, KATNBL1P6,
MLH1, PLAGL1, IL20RA, SLC6A6, CENPM, SAMD3, ASF1A, RPL14, RBX1, ZNF620, ZNF621, ZNF619, MYCT1, FBXO5, MTRF1L, VIP, LRRFIP2, HIGD1A, CARD10, RFPL4B, MFNG, ACAA1, FAM229B, CCN6, TUBE1,
DLEC1, C11orf97, MIR4466, TEFM, HS3ST5, RSPH4A, AMD1, TSPYL4, GTF3C6, LOC285762, RPF2, SLC60A2, GPR6, GPRC6A, KPNA5, FAM162B, ZUP1, THRB, WBP2NL, TRAF3IP2-AS1, TRAF3IP2, AHI1, CYP8B1, KRABD1, DDO,
SLC22A16, CBX6, COL10A1, NT5DC1, DMC1, NOX4, KDELR3, LOC100506472, TAB1, MIEF1, RPL3, MGAT3, ENTHD1, BKGD, CEP295, MIR659, MIR658, CX3CR1, ANKRD54, GALR3, DFFA, H1-0, GCAT, EPM2A, DPRXP4,
ADAP2, MIR3182, ARFGEF3, IFT27, LL22NC01-81G9.3, CYTH4, CALHM6, CSF2RB, CIMIP4, TST, CALHM5, NCF4, MPST, DCPH1, PDXP, RMND1, ZBTB2, PPARG, SS18L2, ZBTB47, NKTR, APOBEC3H, ACKR2, AKAP7, ENTPD3,
RAC2, SSTR3, SCN11A, CCDC83, TBC1D32, IL2RB, FOXRED2, SCN10A, NOX3, TFB1M, CLDN20, PHACTR2, CORT, CENPS-CORT, CENPS, PGD, UTP6, COPRS, MCM9, PEX7, TRIM49C, FBXO30, LAMA4, MAS1, KLHL36,
MIR548B, KLHL40, CCDC13-AS1, CCDC13, TMEM242, SERAC1, LMCD1, ATP2B2, MIR1281, MIR4733, GTF2H5, SLC6A11, AMOTL1, EXOG, RWDD1, ATAD5, GSTM2P1, SLC16A10, ZBTB24, CD164, SMPD2, MICAL1, PPIL6, AKAP12, UBE2E2,
ZNF662, POMGNT2, DDX17, REV3L, LGALS9C, CDC40, DNAL4, NPTXR, SUN2, FAM227A, CBY1, TPI1P3, TOMM22, JOSD1, LOC100130899, EIF3L, MAFF, TMEM184B, CSNK1E, CACNA1I, EIF3D, C22orf23, POLR2F, MICALL1, RNF135,
FRK, LYZL4, ARCN1, HLA-H, XCR1, WFDC1, TSPYL1, TMEM132D, CALHM4, CLMB, MIR1910, SEC22C, CDK19, ZFHX3, ULBP3, UBTFL1, SYN2, HSDL1, DNAAF1, RAET1K, RAET1E, RAET1G, ULBP2, ULBP1, LRP11,
VGLL4, MIR4492, UPK2, HBS1L, ADGB, IYD, HIVEP2, ARPP21, L3MBTL3, SESN1, CEP57L1, SNRK-AS1, SNRK, LOC729603, EIF1B-AS1, DDX6, RGS17, MRPL18, PNLDC1, TCP1, SNORA29, SNORA20, AIRN, SYNJ2-IT1, ACAT2,
LOC100129518, ZDHHC7, CIBAR2, NUP43, CXCR6, NHSL1, MIR5093, GOPC, DCBLD1, TNFRSF13C, FAM184A, SLC16A8, LOC100128176, DEUP1, RAF1, FAT3, MEI1, CCDC162P, RPL23AP64, BAIAP2L2, FOXR1, FUT4, RBP7, LZIC, NMNAT1,
ABHD5, CTNNBIP1, MARCKS, MROCKI, HDAC2, VPS11, HMBS, PHETA2, H2AX, C2CD2L, SMDT1, NAGA, DPAGT1, GRAP2, HYOU1, ADSL, SLC37A4, MIR3656, TRAPPC4, RPS25, JRKL-AS1, MIR4534, SOX10, CENATAC, CYP2D6,
CYP2D7, PDGFB, GINS2, CASZ1, TTC36, TMEM25, LOC100507557, OGFRP1, PPIL4, TCF20, SESN3, MTMR2, CCR1, PVALB, TRAPPC3L, TCAIM, ZNF445, KCTD17, ZNF35, ZNF660, ZNF197, RAET1L, KIAA1143, ZNF501, ZNF502,
ZKSCAN7, ENTPD3-AS1, EMC8, BHLHE40, CNKSR3, RAET1E-AS1, C1QTNF6, EXOSC7, CDCP1, CLEC3B, CCR9, TMPRSS6, EPB41L2, MCHR1, TIAM2, PIK3CD-AS1, PIK3CD, TREH, TMEM158, LPAL2, PHLDB1, BCL9L, CXCR5, MEAK7, COTL1,
HHATL, IFNGR1, FYN, WTAP, MTHFSD, FOXC2, FLJ30679, LOC400548, MAN1A1, LINC00311, LOC727710, LZTFL1, DYNLT1, LRRN1, PICK1, GASK1A, KCNG4, SNX9, MRTFA, UBE4B, MIR193A, MIR4725, MIR365B, SACK1F, GTPBP1,
MIR3918, NLRX1, ABCG4, NHERF4, HINFP, ARMC2, NDUFA6, MPZL2, CD3E, CD3D, UBE4A, CD3G, ATP5MG, LOC100131626, CCR3, SLC22A14, IFT46, KATNA1, ZC3H12D, SUMO4, GINM1, STXBP5, CCR2, CCR5, CCRL2,
PCMT1, CMTM7, MIR138-1, MIR564, TMEM42, SYTL3, TGM4, MIR4790, KIF15, EDEM1, CNTN4-AS2, LINC00222, GRM1, BHLHE40-AS1, MBTPS1, CACNG2, LIMD1, LIMD1-AS1, SLC22A3, IGF2R, CLASP2, LOC146513, FOXF1, LARS2-AS1, PCDH11X,
TRNT1, SLC22A1, MAP3K5, CRIPTO, ALS2CL, PRSS50, FOXL1, SLC6A20, SLC2A7, LOC100132146, CRISPLD2, OSTCP1, SYNJ2, KIAA0513, AIG1, FIG4, SUZ12P1, TMEM181, LRRC2, PRSS46P, AK9, SMCO4, KIF1B, KCNJ4, SACM1L,
DRC12, CCDC170, SYNGR1, NDUFA6-DT, MPZL3, ENDOD1, SCN4B, METTL24, TAB2, WNT5A, PTH1R, TOPAZ1, PRSS42P, LINC00917, RTP3, ARL8B, XYLB, TRIOBP, EZR, SCAF8, ZDHHC3, TXN2, ELFN2, MAP1LC3B, MTRNR2L1,
SLC22A2, CRBN, MIR3938, TMIE, TAGAP, MIR4493, MIR100, MIRLET7A2, MIR4724, ENO1-AS1, ENO1, ACTR8, SELENOK, GPR157, MIR34A, SLC2A5, PKIB, RNU12, ATP5MGL, CYB5R3, BSX, LOC341056, HSPA8, CRTAM, CLMP,
IL10RA, OPRM1, LRTM1, SCN2B, GSE1, A4GALT, SOD2, NRADDP, CCDC12, GADL1, PLG, DSE, MYL3, C1QTNF5, RNF26, MFRP, THY1, USP2-AS1, NECAB2, RARB, ADAMTS9, FXYD6, USP2, C16orf95, FENDRR,
SLC35F1, TASOR, EGOT, FAM27E5, GABRD, SHPRH, USP10, DENND6A, ARHGEF3-AS1, ASB14, ARF4, FOXO3, RSPH3, OR8D4, OR6X1, OR4D5, OR6T1, CA6, SKI, HES5, IL17RB, PLCH2, MCAM, OR10S1, VWA5A,
PDHB, OR8G2P, FAAP20, AGPAT4-IT1, KCTD6, ACOX2, FAM107A, RPP14, WASF1, ESRG, APPL1, JHY, CACNA2D3-AS1, JAML, FNDC1, ESR1, NBEAL2, POLDIP3, LTF, UST, THAP3, PHF13, VIPR1, ERC2-IT1, BACE1-AS,
BACE1, CEP164, MAP3K4, KMT2A, KIF9, TMEM225, COX4I1, PLEKHG1, IL5RA, FLJ36000, SAMD5, FXYD2, FXYD6-FXYD2, LAMA2, LARS2, OR6M1, PDE12, RNF214, SLMAP, RFT1, ZNF202, BLID, MIR125B1, PRKCD, OR10G7,
OR10G4, OR10G9, OR8B2, OR8B3, OR8B8, OR10G8, OR8D2, OR8G5, OR8G1, ARFGAP3, MYRIP, PXK, OR8D1, OR8B4, IPCEF1, AGPAT4, EP300, DCP1A, DNAJC11, DNASE1L3, CBL, TRIM29, TAS1R1, FYRD1, PANX3,
SIAE, OR8B12, OR8A1, EYA4, ANO10, SRGAP3, CAMP, MIR4443, CDC25A, HESX1, SPINK8, NME6, TREX1, ZNF589, CCDC51, PLXNB1, TMA7, ATRIP, LINC02901, DNAH12, OAF, CTNNB1, ABHD6, ROBO4, CSPG5,
RAB11FIP4, LOC100129534, RER1, PEX10, CHDH, GLB1, PTPN23, C11orf87, SPA17, FAM3D, SCN5A, KLHL18, SC5D, MAP7, SETD2, TMPRSS13, HEPN1, HEPACAM, TBCEL, TTC34, MMEL1, ROBO3, ACAT1, VAMP3, ROS1,
PRXL2B, KIF9-AS1, MIR551A, APOA4, ESAM, NRGN, VSIG2, ITGA9, PPP1R14C, TRIO, TLCD5, POGLUT3, TMEM201, UTRN, PANK4, LOC649133, PCSK7, TAGLN, LOC100652768, SPATA12, SLC45A1, LATS1, CEP85L, DALRD3, WDR6,
MIR425, NDUFAF3, MIR191, IMPDH2, ELP6, MIR100HG, P4HTM, OMG, EVI2B, EVI2A, CCDC15, LOC115110, TAF1C, FYCO1, MIR4793, UCN2, SHISA5, IP6K2, SIK3-IT1, TMPRSS4, SLC38A8, RBFOX2, TULP4, LINC02880, CFAP20DC,
ARHGAP42, CEP126, MIR4251, PRDM16-DT, ACTRT2, APEH, MST1, FDX1, TMEM200A, APOL2, H6PD, SETMAR, UTS2, TNRC6B, LOC100132078, RDX, TNFRSF25, PLEKHG5, NOL9, CYBA, IL17C, MVD, TGFBR2, TPRG1L, ANGPTL5,
APOC3, TMEM218, APOA5, MSANTD2, ZPR1, WRAP73, CUL5, POU2F3, SLC25A20, ATM, PRKAR2A, ARHGAP20, FBLN2, MIR711, COL7A1, UQCRC1, MIR1226, SIDT2, HES2, ESPN, MIR4252, ZBTB48, FBXW12, CDHR4, RNF123,
AMIGO3, GMPPB, INKA1, MIR5193, UBA7, CFAP300, MST1R, MON1A, CAMKV, NPAT, GPR62, RRP9, PCBP4, ACY1, ABHD14A, PARP3, ABHD14B, RPL29, PARVG, RBM15B, MANF, ABHD14A-ACY1, IQCF5, IQCF1, TSPO,
IQCF2, PACSIN2, TMEM89, SLC26A6, CELSR3, SPSB1, LINC00696, BSN-DT, BSN, SERHL
